# glial cell fate determination (GO:0007403)

Organism: Drosophila melanogaster
Source: FlyEnrichr library GO Biological Process GeneRIF Predicted zscore
Set type: genes predicted for the term from their co-expression with genes already linked to it

Genes (77):
18w, ab, Antp, B-H1, bab2, beta-Spec, Blimp-1, btl, comm, crb, dally, Dfd, Dll, dpp, drl, E(spl)m7-HLH, ed, elav, en, ewg, eyg, Fas3, fj, fw, fz2,
Ggamma1, Gr43a, grh, grn, gsb-n, H15, hbs, hh, hid, hth, Inx2, jing, kn, Lrt, Mhcl, mid, nkd, nmo, noc, Nrg, oc, ogre, PKD, ppk19, Rbfox1,
rg, rho, rib, rst, S, salm, sano, sas, sdt, sick, side, siz, sli, sns, so, Sp1, T48, TBPH, TfAP-2, ths, Toll-6, Toll-7, trn, tup, wg,
wnd, wrapper
